Gene set: Human mastadenovirus B penton base (gene: L2)
Species: Homo sapiens
Database: Enrichr library Virus-Host PPI P-HIPSTer 2020
Set type: human proteins that interact, or are predicted to interact, with a virus or viral protein
Resource: http://phipster.org/

Genes (18):
YWHAQ, STAT3, ITGA4, ESR1, CDK2, RB1, BRCA1, YWHAE, YWHAG, GRB2, RBL1, ATM, RBL2, YWHAB, SFN, CSNK2A1, YWHAH, YWHAZ
